Organism: Arabidopsis thaliana
Source: Gene Ontology annotations
Aspect: cellular component
Evidence codes: IBA biological aspect of ancestor; IEA electronic annotation

Genes annotated directly (2):
- TIM13 (translocase of the inner mitochondrial membrane 13): part of, IEA
- TIM9 (Tim10/DDP family zinc finger protein): part of, IBA

GO term: mitochondrial intermembrane space chaperone complex
mitochondrial protein-containing complex localised in the mitochondrial inner membrane space that chaperones proteins to the TIM22 complex for insertion into the mitochondrial inner membrane.
Identifier: GO:0042719
Synonyms: small TIM complex
Parent terms: is a mitochondrial protein-containing complex; part of mitochondrial intermembrane space
